# 5-Methoxy-N,N-dimethyltryptamine

Organism: Homo sapiens
Source: DSigDB
Evidence: PubChem bioassay activity

Targets (6):
- HTR5A (5-hydroxytryptamine receptor 5A)
- HTR1F (5-hydroxytryptamine receptor 1F)
- CYP1A2 (cytochrome P450 family 1 subfamily A member 2)
- HTR1E (5-hydroxytryptamine receptor 1E)
- HTR2C (5-hydroxytryptamine receptor 2C)
- HTR1A (5-hydroxytryptamine receptor 1A): EC50 0.197 uM
